Organism: Danio rerio
Source: ZFIN single-gene phenotypes, by affected structure or process
Aspect: zebrafish anatomy

Genes whose perturbation gives this phenotype (1):
- pknox1.1 (pbx/knotted 1 homeobox 1.1): (decreased amount) WT + MO2-pknox1.1 ZDB-PUB-040109-2

Further genes annotated to more specific terms (83):
casr glra4a lingo1b gjd1a neo1a vps11 pbx4 mycbp2 fzd3a tal2 racgap1 psen2 ascl1b cdh2 vangl2 evx2 prdm12b gata2a kif11 camk2a isl1a zdhhc17 cacng2a evx1 fmn2b
ccsapb lfng cacng2b dcc kcnab2b myrf kifbp drd4a crb1 mib1 cfap298 pkd2l1 nkx2-9 nrg1 dusp2 dla slc16a2 wfs1b gjd2a scrib sspo hoxb1a sulf2a robo3 ap4s1
nbeaa dll4 fbln5 ccnk dolk rgs4 slc26a2 adrb2b lamc1 dusp6 slc6a9 tcf7l1b espn chd7 olig2 tal1 washc5 nkx6-1 notch1a auts2a appb gmds ap1s1 hoxb1b tjp1b
brd2a fmr1 psen1 gata3 adrb1 etfa ascl1a fbxo5

Phenotype: CNS interneuron
Interneuron that is part of the central nervous system.
Identifier: ZFA:0009191
Synonyms: CNS interneurons
Parent terms: is a interneuron; is a CNS neuron (sensu Vertebrata)
Child terms with annotated genes: spinal cord interneuron (48); hindbrain interneuron (12); reticulospinal neuron (43); CNS short range interneuron (40)
